# interstrand cross-link repair

Organism: Candidozyma auris
Source: Gene Ontology annotations
Aspect: biological process
Evidence codes: IEA electronic annotation

Removal of a DNA interstrand crosslink (a covalent attachment of DNA bases on opposite strands of the DNA) and restoration of the DNA. DNA interstrand crosslinks occur when both strands of duplex DNA are covalently tethered together (e.g. by an exogenous or endogenous agent), thus preventing the strand unwinding necessary for essential DNA functions such as transcription and replication.

Genes annotated directly (1):
- RAD18 (E3 ubiquitin-protein ligase RAD18): acts upstream of or within, IEA

Further genes annotated to more specific terms (6):
- B9J08_000907
- B9J08_000961
- B9J08_003740
- B9J08_004253
- B9J08_004917
- RAD51 (recombinase RAD51)

Identifier: GO:0036297
Synonyms: ICL repair
Parent terms: is a DNA repair
Child terms with annotated genes: recombinational interstrand cross-link repair (2); nucleotide-excision repair involved in interstrand cross-link repair (4)
